Organism: Homo sapiens
Source: ChEA3 tissue library, other lower GI
Content: genes co-expressed with the factor in samples of this tissue

Co-expressed genes (300):
GNPDA2, CCNJ, ZBTB33, HAUS6, MANEA, SLC36A4, ZNF25, MINDY3, RANBP6, ZBTB6, BPNT2, TIGD7, QKI, BMI1, WDR75, UBE2D3, ZBTB26, PRKAR1A, RB1, NUFIP2, WDR26, ABCE1, ETAA1, FKTN, ZNF449,
GOLT1B, SMARCAD1, SYNCRIP, HSPA13, FBXO11, KLHL9, RBMS1, ZNF354C, PRKD3, TIPRL, ZFP28, TMX3, LYSMD3, TRUB1, MTX3, PLEKHA8, TAS2R20, ATP11C, POLI, BBS10, FHIP2A, ZXDB, NMD3, GTF2A1, ATAD1,
DIMT1, TRAPPC6B, RNF139, CHIC1, MFAP3, TMED8, SOCS4, PURB, SIRT1, NUP54, ABCA11P, ZDHHC17, ZFP1, TRPC1, ANKRD13C, TUBE1, IPO7, MAP3K7, ZNF181, ZNF146, INTS2, DDX6, UBA3, GUF1, RNF146,
NEDD1, ZNF770, TAF5, LTN1, ZBTB1, CBFB, MSL2, ERGIC2, KATNAL1, EFCAB7, IMPACT, UBE2D1, PTPN11, MAK16, TRAPPC13, ZFP69, BCLAF1, G3BP1, FRS2, CALM2P2, SMIM13, FBXL3, RCOR3, MYSM1, WDR35,
ZNF655, RBM18, GOPC, UBA6, MARCHF7, RPE, TBC1D15, PTAR1, CGGBP1, MOSPD2, RWDD4, SLC35A5, GABPA, MARCHF5, RCBTB2, CTC-493P15.2, DCAF17, HCFC2, CRYZP1, LARP4, EPM2AIP1, SLC30A6, POT1, ATF2, CNOT6,
PPP4R1L, TENT2, GPR180, BNIP2, USPL1, CATSPERE, TMX1, YTHDC2, EXOC5, IGIP, ADAM10, TNKS2, RIMOC1, SCFD1, VAMP7, ZBTB11, NXT2, SMC6, TRIM23, SS18, POGLUT1, FAM13B, BTBD10, DCUN1D4, BTBD1,
MFN1, IPO11, NFYB, RMP64, ARL1, CEP120, POLR2M, CDC50A, SLC30A9, LRRC40, SFPQ, ZHX1, MTERF3, CAMSAP2, WDR47, WDR36, TRMT1L, CCNC, RBM27, PPP3R1, CCDC82, TMEM106B, MIS12, RECQL, CCDC117,
UHMK1, UBA5, MOB1B, TAF1A, TMEM263, OSBPL11, CACNA2D1, DIS3, LONRF1, RP11-192M23.1, SMARCA5, PEX3, ADAM17, MAP3K2, PPP2R5E, CMTM6, LEMD3, ZNF41, FAM76B, RP3-468K18.6, XPO4, RCHY1, DDX3X, SUV39H2, UBXN2B,
ERI1, SETDB2, AKAP11, FMR1, TAS2R14, TASOR, FBXO30, FAM8A1, AZI2, ZNF248, JMY, ELMOD2, SLC71A1, SLC19A2, ZNF24, KLHL7, RBAK, OSBPL8, ZNF17, SPATA31H1, GTF2H2C_2, PCMTD2, SPCS3, ZBTB21, PCDHB12,
SNX14, BIVM, CEP85L, CUL2, ZNF107, SLC25A46, IKZF5, FBXO3, AC069282.6, NAPB, ATG4C, USO1, PIGK, STAM2, MAP4K5, AACSP1, MIER1, DMTF1, CPNE3, ZNF182, ZBTB41, TMED10, RAB5A, CH17-258A22.4, SLC25A36,
YOD1, RBM45, RAB11FIP2, RP11-526D8.11, WDR5B, TRMT5, NR1D2, C2CD5, CARNMT1, FAM114A2, PPP1CB, PDE6C, CLK4, CANX, XPO1, DPY19L3, CLDN12, NUP58, ORMDL1, SMAD4, SLC22A15, POLR2B, ZMPSTE24, IFT80, FAM199X,
HS2ST1, TADA1, WDR41, PLAA, VAMP4, TNPO1, ARPP19, EXOC8, ZNF12, PRDM10, YIPF6, MAP4K3, EPC2, PAIP1, CDC23, LIG4, NFYA, SRSF10, PPP3CB, CLDND1, HECTD2, CLOCK, CMTR2, ZW10, PRKAA1

Transcription factor: E2F6 (E2F transcription factor 6)
